FLT4 (fms related receptor tyrosine kinase 4)
Homo sapiens, KEA3, prePPI library

Content: binding partners predicted by PrePPI

Interacting proteins (240):
ABL1, ABL2, ADRB2, AKT1, AKT2, ALK, APP, AR, ARNT, ATM, AXL, BCAR1, BCL2, BLK, BMPR2, BMX, BRAF, BRCA1, BTK, CAMK2A, CAMK2D, CCL2, CCNB1, CCND1, CDK1,
CDK13, CDK2, CDK4, CDK5, CDK6, CDKL1, CSF1R, CSK, CSNK1E, CSNK2A1, DAPK3, DDR1, DDR2, DIPK1B, DIPK2B, DYRK1A, DYRK1B, EGFR, ELANE, EPHA1, EPHA10, EPHA2, EPHA3, EPHA4, EPHA5,
EPHA7, EPHA8, EPHB1, EPHB2, EPHB3, EPHB4, EPHB6, EPN1, ERBB2, ERBB3, ERBB4, ESR1, F2, F7, FASLG, FES, FGF18, FGFR1, FGFR2, FGFR3, FGFR4, FGR, FLT1, FLT3, FLT4,
FOXC1, FOXC2, FYN, GAB2, GRB10, GRB2, GRB7, GRK1, GRK2, GRK5, GSK3A, GSK3B, GUCY2D, HCK, HGF, HHEX, HIF1A, HIPK2, HNF4A, HSP90AA1, HSP90AB1, IGF1R, IKBKG, ILK, INSR,
INSRR, IRAK1, ITGA5, ITGB1, ITGB3, ITK, JAK2, JAK3, KDM6B, KDR, KIT, KSR1, LAMB1, LCK, LCP2, LGALS3, LGALS8, LIMK1, LIPH, LRRK1, LRRK2, LTA, LTK, LYN, MAP2K7,
MAP3K10, MAP3K11, MAP3K3, MAP3K4, MAPK1, MAPK12, MAPK3, MAPK4, MAPK8IP2, MATK, MET, MUSK, MYC, NCK1, NCK2, NEDD4, NOTCH1, NRP1, NTRK1, NTRK2, NTRK3, PAK1, PAK2, PAK4, PDGFRA,
PDGFRB, PDPK1, PIK3R1, PKM, PLAT, PLAUR, PLG, PLS3, PLVAP, PRKACA, PRKACG, PRKCA, PRKCB, PRKCD, PRKCE, PRKCG, PRKCQ, PRKCZ, PRKD2, PRTN3, PTGER3, PTK2, PTK2B, PTK6, PTPN11,
RARA, RELA, RET, RIPK1, ROR1, ROR2, ROS1, RPS6KA1, RPS6KB1, RYK, SFN, SH2B2, SH2D6, SHANK3, SHC1, SHC3, SIK1, SOCS1, SOCS3, SOCS7, SORBS1, SPEG, SRC, SRMS, STAT1,
STAT3, STAT5A, STAT5B, STK11, STK25, SYK, TEC, TEK, TGFBR1, TGFBR2, THPO, TIE1, TMEM52B, TNF, TNK1, TNK2, TRAF2, TRAF6, TRIB3, TRIM28, TSSK1B, TSSK3, TSSK4, TSSK6, TXK,
TYK2, TYRO3, UBD, ULK1, VCAM1, VEGFA, VEGFB, VEGFC, VEGFD, VSIG4, VTN, WNK2, YES1, YWHAE, ZAP70
